# fructose 6-phosphate aldolase activity

Organism: Drosophila melanogaster
Source: Gene Ontology annotations
Aspect: molecular function
Evidence codes: IEA electronic annotation

Catalysis of the reaction: D-fructose-6-phosphate = dihydroxyacetone + D-glyceraldehyde-3-phosphate.

Genes annotated directly (3):
- CG11474 (uncharacterized protein): enables, IEA
- CG4161 (uncharacterized protein): enables, IEA
- CG11475 (uncharacterized protein): enables, IEA

Identifier: GO:0097023
Parent terms: is a aldehyde-lyase activity
